glutamine-tRNA ligase activity
Candida tropicalis MYA-3404, Gene Ontology annotations

Catalysis of the reaction: ATP + L-glutamine + tRNA(Gln) = AMP + diphosphate + L-glutaminyl-tRNA(Gln).

Identifier: GO:0004819
Synonyms: glutaminyl-tRNA synthetase activity
Parent terms: is a aminoacyl-tRNA ligase activity
Aspect: molecular function
Evidence codes: IEA electronic annotation

Genes annotated directly (1):
- GLN4 (glutamine--tRNA ligase): enables, IEA
